GO term: beta-aspartyl-peptidase activity
Species: Mus musculus
Database: Gene Ontology annotations
Description: Catalysis of the cleavage of a beta-linked aspartic residue from the N-terminus of a polypeptide.
Identifier: GO:0008798
Parent terms: is a omega peptidase activity; is a threonine-type peptidase activity
Aspect: molecular function
Evidence codes: IBA biological aspect of ancestor; IEA electronic annotation; ISO sequence orthology; ISS sequence or structural similarity

Genes annotated directly (1):
- Asrgl1 (asparaginase like 1): enables, IEA; ISS; IBA; ISO
